Organism: Homo sapiens
Source: Harmonizome dataset ChEA Transcription Factor Targets
Set type: transcription factor
Association: target gene-transcription factor associations from low-throughput or high-throughput transcription factor functional studies
Measurement: association by data aggregation

Genes (111):
A1CF ADCY7 AFG3L2 AICDA AKAP4 AKR7A3 ALDOA ALG2 AQP5 ARL1 ARL9 BRSK1 BRWD1 BUD23 C4B CA2 CAMKK1 CBX3 CDX2 CENPT CLDN22 CMTM1 CNGA1 CRYGN CTU2
DDAH2 DDX4 DHODH DHRS7B DNAJC30 EHMT2 EIF4A2 ELMO3 F7 FAM3B FCMR FERMT3 FETUB GYS1 HIBCH HNRNPA2B1 HNRNPA3 HRAS HSPBP1 IL1RAP IL1RAPL1 INS ITIH4 ITPRIPL1 KLF6
KLK1 KRTAP13-2 LHX6 LIG1 LRRC56 MADCAM1 MEOX1 MRPL17 MTF1 NAT8 NID2 NPRL2 OTUD5 PASK PBX3 PDE2A PEAR1 PFKP PHOX2A PKDCC PLA2G6 POLR1G POLR2M PPP1R7 PPP4C
PSMD8 RAB3C RAB43 RECK RNF166 RTF1 RUVBL2 S100A3 S100A4 SCAF8 SCX SEC61B SGSM1 SKP1 SLC22A7 SLC38A7 SLC51A SPSB1 STK3 TAF6 TAS2R41 TECTB TGFA TGM2 THAP11
TIMM8B TIPIN TM9SF2 TMEM119 TMEM95 TMX4 TRAPPC6A TSHR TSPAN33 VAV2 VSIG8

Gene list: TCF21
transcription factor 21. TCF21 encodes a transcription factor of the basic helix-loop-helix family. The TCF21 product is mesoderm specific, and expressed in embryonic epicardium, mesenchyme-derived tissues of lung, gut, gonad, and both mesenchymal and glomerular epithelial cells in the kidney. Two transcript variants encoding the same protein have been found for this gene. [provided by RefSeq, Jul 2008] (NCBI Entrez Gene Database, 6943)
Link: http://www.ncbi.nlm.nih.gov/gene/6943
